Organism: Bos taurus
Source: Gene Ontology annotations
Aspect: biological process
Evidence codes: IEA electronic annotation

Genes annotated directly (1):
- XPO5 (exportin 5): involved in, IEA

GO term: pre-miRNA export from nucleus
Transport of pre-microRNAs (pre-miRNAs) from the nucleus to the cytoplasm. Pre-miRNAs are a ~60-70 nucleotide stem loop intermediate in miRNA production, produced by the nuclear cleavage of a primary miRNA (pri-mRNA) transcript. Pre-miRNAs are transported from the nucleus to the cytoplasm where further cleavage occurs to produce a mature miRNA product.
Identifier: GO:0035281
Synonyms: pre-microRNA export from cell nucleus; pre-microRNA export out of nucleus; pre-microRNA transport from nucleus to cytoplasm; pre-microRNA-nucleus export
Parent terms: is a RNA export from nucleus; part of miRNA-mediated post-transcriptional gene silencing
